Organism: Homo sapiens
Source: Probes & Drugs

Targets (6):
- ALDH1A1 (aldehyde dehydrogenase 1 family member A1): biochemical pActivity 6.35
- FFP: biochemical pActivity 4.75
- HPGD (15-hydroxyprostaglandin dehydrogenase): biochemical pActivity 4.4
- MAPT (microtubule associated protein tau): biochemical pActivity 4.45
- NPSR1 (neuropeptide S receptor 1): biochemical pActivity 5.0
- TGR: biochemical pActivity 4.65

Compound: PD226022
